Organism: Rattus norvegicus
Source: Reactome, Enrichment Map gene sets
Note: members projected from human orthologs

Genes (22):
- Actg1 (actin, gamma 1)
- Actn1 (actinin, alpha 1)
- Cct2 (chaperonin containing TCP1 subunit 2)
- Cct6a (chaperonin containing TCP1 subunit 6A)
- Cct7 (chaperonin containing TCP1 subunit 7)
- Cdc37 (cell division cycle 37, HSP90 cochaperone)
- Cul3 (cullin 3)
- Ddx39b (DExD-box helicase 39B)
- Hnrnpc (heterogeneous nuclear ribonucleoprotein C)
- Hsp90aa1 (heat shock protein 90 alpha family class A member 1)
- Hsp90ab1 (heat shock protein 90 alpha family class B member 1)
- Msi2 (musashi RNA-binding protein 2)
- Myo6 (myosin VI)
- Phip (PHIP subunit of CUL4-Ring ligase complex)
- Rbmx (RNA binding motif protein, X-linked)
- Rhobtb2 (Rho-related BTB domain containing 2)
- Srrm1 (serine and arginine repetitive matrix 1)
- Stk38 (serine/threonine kinase 38)
- Tmod3 (tropomodulin 3)
- Tra2b (transformer 2 beta)
- Twf1 (twinfilin actin-binding protein 1)
- Txnl1 (thioredoxin-like 1)

Pathway: RHOBTB2 GTPase cycle
Identifier: R-RNO-9013418.1
